Organism: Homo sapiens
Source: Harmonizome dataset PFOCR Pathway Figure Associations 2023
Set type: pathway

Genes (8):
- IRF9 (interferon regulatory factor 9)
- STAT2 (signal transducer and activator of transcription 2)
- JAK1 (Janus kinase 1)
- STAT1 (signal transducer and activator of transcription 1)
- WARS1 (tryptophanyl-tRNA synthetase 1)
- IFI6 (interferon alpha inducible protein 6)
- IFI35 (interferon induced protein 35)
- PIAS1 (protein inhibitor of activated STAT 1)

Set: PMC2949777__F5
JAK/STAT pathway in infected EPCs (Pathway Figure Optical Character Recognition, )
Study: PMC2949777
Link: https://pfocr.wikipathways.org/figures/PMC2949777__F5.html
